microRNA set: mitochondrial isocitrate dehydrogenase complex (NAD+) (GO:0005962)
Species: Mus musculus
Database: miEAA, GO Annotations indirect mature

microRNAs (2):
mmu-miR-34b-5p mmu-miR-425-5p
